Organism: Homo sapiens
Source: GenCC gene-disease validity submissions

Genes (1):
- KCNJ18 (potassium inwardly rectifying channel subfamily J member 18): strong (autosomal dominant, Ambry Genetics); limited (autosomal dominant, Ambry Genetics); limited (autosomal dominant, PanelApp Australia) PMID:20074522 PMID:27008341

Disease: thyrotoxic periodic paralysis, susceptibility to, 2
Identifier: MONDO:0013193
